polycystic kidney
Mus musculus (genes given as human orthologs), Harmonizome dataset MPO Gene-Phenotype Associations

Link: http://www.informatics.jax.org/searches/Phat.cgi?id=MP:0008528
Set type: phenotype
Association: gene-phenotype associations from phenotyping studies of knockout mice
Measurement: association by various assays depending on phenotype

Genes (36):
- AGTR2 (angiotensin II receptor type 2)
- B9D1 (B9 domain containing 1)
- BCL2 (BCL2 apoptosis regulator)
- BICC1 (BicC family RNA binding protein 1)
- BMP4 (bone morphogenetic protein 4)
- BMP7 (bone morphogenetic protein 7)
- CC2D2A (coiled-coil and C2 domain containing 2A)
- CCDC39 (coiled-coil domain 39 molecular ruler complex subunit)
- CEP290 (centrosomal protein 290)
- CLDN16 (claudin 16)
- CXCR4 (C-X-C motif chemokine receptor 4)
- CYS1 (cystin 1)
- DCTN5 (dynactin subunit 5)
- DNAH11 (dynein axonemal heavy chain 11)
- DNM2 (dynamin 2)
- FMN1 (formin 1)
- GLIS3 (GLIS family zinc finger 3)
- GRIP1 (glutamate receptor interacting protein 1)
- IFT88 (intraflagellar transport 88)
- INPP5E (inositol polyphosphate-5-phosphatase E)
- LAMA5 (laminin subunit alpha 5)
- LGR4 (leucine rich repeat containing G protein-coupled receptor 4)
- LIN7C (lin-7 cell polarity scaffold C)
- LTBP1 (latent transforming growth factor beta binding protein 1)
- MKS1 (MKS transition zone complex subunit 1)
- MTSS1 (MTSS I-BAR domain containing 1)
- NEK1 (NIMA related kinase 1)
- NEK8 (NIMA related kinase 8)
- NPHP3 (nephrocystin 3)
- PKD1 (polycystin 1, transient receptor potential channel interacting)
- PKD2 (polycystin 2, transient receptor potential cation channel)
- ROBO1 (roundabout guidance receptor 1)
- SDCCAG8 (SHH signaling and ciliogenesis regulator SDCCAG8)
- TMEM67 (transmembrane protein 67)
- TTC21B (tetratricopeptide repeat domain 21B)
- WWTR1 (WW domain containing transcription regulator 1)
